# CTNNA2

Organism: Homo sapiens
Source: Harmonizome dataset Pathway Commons Protein-Protein Interactions
Set type: interacting protein
Association: protein-protein associations from low-throughput or high-throughput protein-protein interaction data
Measurement: association by data aggregation

catenin (cadherin-associated protein), alpha 2.  (NCBI Entrez Gene Database, 1496)

Genes (69):
- AHNAK (AHNAK nucleoprotein)
- ANO5 (anoctamin 5)
- ANXA1 (annexin A1)
- AP1B1 (adaptor related protein complex 1 subunit beta 1)
- AP2A1 (adaptor related protein complex 2 subunit alpha 1)
- AP2A2 (adaptor related protein complex 2 subunit alpha 2)
- AP2B1 (adaptor related protein complex 2 subunit beta 1)
- AP2M1 (adaptor related protein complex 2 subunit mu 1)
- AP2S1 (adaptor related protein complex 2 subunit sigma 1)
- APOB (apolipoprotein B)
- ARMC8 (armadillo repeat containing 8)
- ATP2A2 (ATPase sarcoplasmic/endoplasmic reticulum Ca2+ transporting 2)
- ATP2B4 (ATPase plasma membrane Ca2+ transporting 4)
- ATP5F1A (ATP synthase F1 subunit alpha)
- BAIAP2 (BAR/IMD domain containing adaptor protein 2)
- CANX (calnexin)
- CDH1 (cadherin 1)
- CDH3 (cadherin 3)
- COL17A1 (collagen type XVII alpha 1 chain)
- CSTA (cystatin A)
- CTNNA1 (catenin alpha 1)
- CTNNB1 (catenin beta 1)
- CTNNBIP1 (catenin beta interacting protein 1)
- CTNND1 (catenin delta 1)
- DBR1 (debranching RNA lariats 1)
- EGFR (epidermal growth factor receptor)
- ERBB2 (erb-b2 receptor tyrosine kinase 2)
- GSTT1 (glutathione S-transferase theta 1)
- H1-10 (H1.10 linker histone)
- H2AC1 (H2A clustered histone 1)
- HLA-A (major histocompatibility complex, class I, A)
- HNRNPH1 (heterogeneous nuclear ribonucleoprotein H1)
- HSPA2 (heat shock protein family A (Hsp70) member 2)
- HSPA5 (heat shock protein family A (Hsp70) member 5)
- HSPA8 (heat shock protein family A (Hsp70) member 8)
- HSPA9 (heat shock protein family A (Hsp70) member 9)
- HSPB1 (heat shock protein family B (small) member 1)
- IQGAP1 (IQ motif containing GTPase activating protein 1)
- ITGB4 (integrin subunit beta 4)
- JUP (junction plakoglobin)
- MAP2K6 (mitogen-activated protein kinase kinase 6)
- MET (MET proto-oncogene, receptor tyrosine kinase)
- NELL1 (neural EGFL like 1)
- NRF1 (nuclear respiratory factor 1)
- PAN2 (poly(A) specific ribonuclease subunit PAN2)
- PHLDA1 (pleckstrin homology like domain family A member 1)
- PPP2R1A (protein phosphatase 2 scaffold subunit Aalpha)
- PTPN14 (protein tyrosine phosphatase non-receptor type 14)
- PTPRD (protein tyrosine phosphatase receptor type D)
- PTPRF (protein tyrosine phosphatase receptor type F)
- RBM25 (RNA binding motif protein 25)
- RPL17 (ribosomal protein L17)
- RPS15 (ribosomal protein S15)
- RPS26P11 (ribosomal protein S26 pseudogene 11)
- SERAC1 (serine active site containing 1)
- SERPINB4 (serpin family B member 4)
- SFN (stratifin)
- SFPQ (splicing factor proline and glutamine rich)
- SGPL1 (sphingosine-1-phosphate lyase 1)
- SLC3A2 (solute carrier family 3 member 2)
- SLC7A5 (solute carrier family 7 member 5)
- SPRR1A (small proline rich protein 1A)
- SUSD1 (sushi domain containing 1)
- UBC (ubiquitin C)
- UBD (ubiquitin like modifier D)
- VPS13A (vacuolar protein sorting 13 homolog A)
- XRN2 (5'-3' exoribonuclease 2)
- YAP1 (Yes1 associated transcriptional regulator)
- YTHDF1 (YTH N6-methyladenosine RNA binding protein F1)

Link: http://www.ncbi.nlm.nih.gov/gene/1496
